Organism: Mus musculus
Source: Mouse Genome Informatics, Mammalian Phenotype annotations of single-gene genotypes

Genes whose perturbation gives this phenotype (7):
- Hr (Hr, lysine demethylase and nuclear receptor corepressor): Hr<rh-bmh>/Hr<rh-bmh> PMID:15010296; Hr<tm1Cct>/Hr<tm1Cct> PMID:15280217
- Cers4 (ceramide synthase 4): Cers4<tm1.1Kwi>/Cers4<tm1.1Kwi> PMID:24738593
- Ctsl (cathepsin L): Ctsl<tm1Cptr>/Ctsl<tm1Cptr> PMID:11023992; Ctsl<nkt>/Ctsl<nkt> PMID:12163394
- Lbr (lamin B receptor): Lbr<ic-J>/Lbr<ic-J> PMID:12490533
- Ahr (aryl-hydrocarbon receptor): Ahr<tm1Gonz>/Ahr<tm1Gonz> PMID:9396142
- Mpzl3 (myelin protein zero-like 3): Mpzl3<tm1(KOMP)Mbp>/Mpzl3<tm1(KOMP)Mbp> PMID:24531688
- Fa2h (fatty acid 2-hydroxylase): Fa2h<tm1Meck>/Fa2h<tm1Meck> PMID:21628453

Phenotype: dilated piliary canal
stretched or widened aperture of the luminal space of the tubular connection that is found between the epidermal surface and the most distal part of the hair follicle inner root sheath and contains the hair shaft; the infundibulum is the opening of the hair canal to the skin surface
Identifier: MP:0030571
Synonyms: dilated hair canal; dilated hair canals; dilated pilary canal; dilated pilary canals; dilated piliary canals; hair canal dilation
Parent terms: is a abnormal piliary canal morphology
